Visual auras
Homo sapiens, DisGeNET, all sources

UMLS: C1850765
Class: Disease or Syndrome

Score 0.1 to 0.3 (3):
CNTN2, EPM2A, NHLRC1

Score below 0.1, mostly text-mined (4):
HLA-DRB1, TGFBI, LGI1, CSAD
